Disease: Meier-Gorlin syndrome 1
Species: Caenorhabditis elegans
Database: Alliance of Genome Resources disease annotations
Description: A Meier-Gorlin syndrome that has material basis in homozygous or compound heterozygous mutation in the ORC1 gene on chromosome 1p32.
Identifier: DOID:0080512
Synonyms: MGORS1; ORC1-related condition
Parent terms: is a autosomal recessive disease; is a Meier-Gorlin syndrome
Evidence codes: IEA electronic annotation

Associated genes (1):
- orc-1 (Origin recognition complex subunit 1): implicated via orthology, IEA based on ORC1 (Hsa)
